hyperosmotic response (GO:0006972)
Mus musculus, miEAA, GO Annotations indirect mature

microRNAs (24):
mmu-miR-697 mmu-miR-297b-5p mmu-miR-362-3p mmu-miR-664-3p mmu-miR-703 mmu-miR-377-3p mmu-miR-568 mmu-miR-324-3p mmu-miR-466o-3p mmu-miR-223-3p mmu-miR-124-3p mmu-miR-1936 mmu-miR-466m-3p mmu-miR-136-5p mmu-miR-466f-3p mmu-miR-297a-5p mmu-miR-466i-3p mmu-miR-3074-2-3p mmu-miR-297c-5p mmu-miR-15a-5p mmu-miR-362-5p mmu-miR-5110 mmu-miR-329-3p mmu-miR-151-5p
